Organism: Rattus norvegicus
Source: Reactome, Enrichment Map gene sets
Note: members projected from human orthologs

Genes (17):
- Cdk4 (cyclin-dependent kinase 4)
- Cdk6 (cyclin-dependent kinase 6)
- Cdkn2b (cyclin-dependent kinase inhibitor 2B)
- Cdkn2d (cyclin dependent kinase inhibitor 2D)
- Erf (Ets2 repressor factor)
- Ets1 (ETS proto-oncogene 1, transcription factor)
- Ets2 (ETS proto-oncogene 2, transcription factor)
- Id1 (inhibitor of DNA binding 1)
- Mapk1 (mitogen activated protein kinase 1)
- Mapk3 (mitogen activated protein kinase 3)
- Mdm2 (MDM2 proto-oncogene)
- Mdm4 (MDM4 regulator of p53)
- Rps27a (ribosomal protein S27a)
- Tp53 (tumor protein p53)
- Ubb (ubiquitin B)
- Ubbl1 (ubiquitin B like 1)
- Ubc (ubiquitin C)

Pathway: Oncogene Induced Senescence
Identifier: R-RNO-2559585.1
